Organism: Mus musculus
Source: MSigDB 2026.2.Mm, WikiPathways

Members (7):
Mre11a Nhej1 Prkdc Rad50 Xrcc4 Xrcc5 Xrcc6

Gene list: WP_NON_HOMOLOGOUS_END_JOINING
Non homologous end joining
Exact source: WP1242
